GO term: negative regulation of relaxation of muscle
Species: Sus scrofa
Database: Gene Ontology annotations
Description: Any process that stops, prevents or reduces the frequency, rate or extent of relaxation of muscle.
Identifier: GO:1901078
Synonyms: down regulation of relaxation of muscle; down-regulation of relaxation of muscle; downregulation of relaxation of muscle
Parent terms: is a negative regulation of multicellular organismal process; is a regulation of relaxation of muscle
Regulates: negatively regulates relaxation of muscle
Child terms with annotated genes: negative regulation of relaxation of smooth muscle (1)
Aspect: biological process
Evidence codes: IEA electronic annotation

Genes annotated directly (3):
- ACTN3 (actinin alpha 3): involved in, IEA
- NEUROG1 (neurogenin 1): involved in, IEA
- TIFAB (TIFA inhibitor): involved in, IEA

Further genes annotated to more specific terms (1):
GRK2
